Organism: Homo sapiens
Source: Gene Ontology annotations
Aspect: biological process
Evidence codes: IDA direct assay; IEA electronic annotation

Genes annotated directly (2):
- CDA (cytidine deaminase): involved in, IDA PMID:7923172
- NT5C3A (5'-nucleotidase, cytosolic IIIA): involved in, IDA PMID:11795870

Genes annotated directly: involved in, IEA (5):
UPB1, UPP1, UPP2, DPYS, DPYD

GO term: CMP catabolic process
The chemical reactions and pathways resulting in the breakdown of CMP, cytidine monophosphate.
Identifier: GO:0006248
Synonyms: CMP breakdown; CMP catabolism; CMP degradation
Parent terms: is a pyrimidine ribonucleoside monophosphate catabolic process; is a pyrimidine ribonucleotide catabolic process; is a CMP metabolic process
